Set: mir497
Organism: Homo sapiens
Source: Harmonizome dataset GeneRIF Biological Term Annotations
Set type: biological term
Association: gene-biological term associations from literature-supported statements describing functions of genes
Measurement: association by literature curation
microRNA 497. microRNAs (miRNAs) are short (20-24 nt) non-coding RNAs that are involved in post-transcriptional regulation of gene expression in multicellular organisms by affecting both the stability and translation of mRNAs. miRNAs are transcribed by RNA polymerase II as part of capped and polyadenylated primary transcripts (pri-miRNAs) that can be either protein-coding or non-coding. The primary transcript is cleaved by the Drosha ribonuclease III enzyme to produce an approximately 70-nt stem-loop precursor miRNA (pre-miRNA), which is further cleaved by the cytoplasmic Dicer ribonuclease to generate the mature miRNA and antisense miRNA star (miRNA*) products. The mature miRNA is incorporated into a RNA-induced silencing complex (RISC), which recognizes target mRNAs through imperfect base pairing with the miRNA and most commonly results in translational inhibition or destabilization of the target mRNA. The RefSeq represents the predicted microRNA stem-loop. [provided by RefSeq, Sep 2009] (NCBI Entrez Gene Database, 574456)

Genes (10):
- BCL2 (BCL2 apoptosis regulator)
- MIR497 (microRNA 497)
- HDGF (heparin binding growth factor)
- CCND2 (cyclin D2)
- WEE1 (WEE1 G2 checkpoint kinase)
- MIR302B (microRNA 302b)
- MIR195 (microRNA 195)
- EIF4E (eukaryotic translation initiation factor 4E)
- IGF1R (insulin like growth factor 1 receptor)
- CCNE1 (cyclin E1)
